# hsa-miR-548b-5p

Organism: Homo sapiens
Source: DIANA-TarBase v9

Targets supported by Chimeric fragments (2):
LMTK2 EIF5B

Targets supported by HITS-CLIP (7):
- USP45 (ubiquitin specific peptidase 45)
- ENSG00000285827
- RBM14 (RNA binding motif protein 14)
- NSD1 (nuclear receptor binding SET domain protein 1)
- KMT2A (lysine methyltransferase 2A)
- ATP2C1 (ATPase secretory pathway Ca2+ transporting 1)
- SOX11 (SRY-box transcription factor 11)

Targets supported by HITS-CLIP, PAR-CLIP (1):
SF3B3

Targets supported by PAR-CLIP (43):
- ANLN (anillin, actin binding protein)
- BTG3 (BTG anti-proliferation factor 3)
- C2orf42 (chromosome 2 open reading frame 42)
- CALM1 (calmodulin 1)
- CAPZA1 (capping actin protein of muscle Z-line subunit alpha 1)
- CAV1 (caveolin 1)
- CORO1C (coronin 1C)
- CREBL2 (cAMP responsive element binding protein like 2)
- CRTC2 (CREB regulated transcription coactivator 2)
- DDX3X (DEAD-box helicase 3 X-linked)
- DICER1 (dicer 1, ribonuclease III)
- GPATCH2 (G-patch domain containing 2)
- HNRNPR (heterogeneous nuclear ribonucleoprotein R)
- KATNAL1 (katanin catalytic subunit A1 like 1)
- LIN28B (lin-28 RNA binding posttranscriptional regulator B)
- MAPRE2 (microtubule associated protein RP/EB family member 2)
- MOB1A (MOB kinase activator 1A)
- MOSMO (modulator of smoothened)
- MSL1 (MSL complex subunit 1)
- MTDH (metadherin)
- NOTCH2 (notch receptor 2)
- PAPOLA (poly(A) polymerase alpha)
- POGK (pogo transposable element derived with KRAB domain)
- PRICKLE1 (prickle planar cell polarity protein 1)
- PTBP1 (polypyrimidine tract binding protein 1)
- PXK (PX domain containing serine/threonine kinase like)
- RAB21 (RAB21, member RAS oncogene family)
- RBBP6 (RB binding protein 6, ubiquitin ligase)
- RCAN3 (regulator of calcineurin 3)
- RGMB (repulsive guidance molecule BMP co-receptor b)
- SLC38A2 (solute carrier family 38 member 2)
- SMAD5 (SMAD family member 5)
- SMG1 (SMG1 nonsense mediated mRNA decay associated PI3K related kinase)
- SON (SON DNA and RNA binding protein)
- SYNCRIP (synaptotagmin binding cytoplasmic RNA interacting protein)
- TAF13 (TATA-box binding protein associated factor 13)
- TBL1XR1 (TBL1X/Y related 1)
- TEX15 (testis expressed 15, meiosis and synapsis associated)
- TNFRSF21 (TNF receptor superfamily member 21)
- TOB1 (transducer of ERBB2, 1)
- TRA2B (transformer 2 beta homolog)
- XPO1 (exportin 1)
- ZWINT (ZW10 interacting kinetochore protein)
